alpha-amylase activity
Danio rerio, Gene Ontology annotations

Catalysis of the endohydrolysis of (1->4)-alpha-D-glucosidic linkages in polysaccharides containing three or more alpha-(1->4)-linked D-glucose units.

Identifier: GO:0004556
Parent terms: is a amylase activity
Aspect: molecular function
Evidence codes: IEA electronic annotation

Genes annotated directly (1):
- amy2al1 (amylase alpha 2A-like 1): enables, IEA
